Organism: Homo sapiens
Source: Harmonizome
Protein domains predicted for gene products based on sequence similarity to known domain signatures

## Domain of unknown function DUF4339
Genes: DNAJC13

## Ribosomal protein S23/S29, mitochondrial
Genes: DAP3

## Profilin conserved site
Genes: PFN1, PFN2

## Insulin-like growth factor 2 mRNA-binding protein 2
Genes: IGF2BP2

## Hexapeptide transferase, conserved site
Genes: GMPPA, GMPPB

## 1-phosphatidylinositol 4,5-bisphosphate phosphodiesterase epsilon-1
Genes: PLCE1

## Putative RNA methyltransferase
Genes: SPOUT1

## Ankyrin repeat domain-containing protein 13
Genes: ANKRD13A, ANKRD13B, ANKRD13C, ANKRD13D

## Potassium channel, voltage-dependent, beta subunit, KCNE3
Genes: KCNE3

## Aconitase A/isopropylmalate dehydratase small subunit, swivel
Genes: ACO1, ACO2, IREB2

## EH domain-containing protein 2
Genes: EHD2

## Cobalamin (vitamin B12)-dependent enzyme, catalytic
Genes: MMUT

## 1-phosphatidylinositol 4,5-bisphosphate phosphodiesterase eta-1
Genes: PLCH1

## CDC6, C-terminal domain
Genes: CDC6, ORC1

## Tuberin, N-terminal
Genes: TSC2

## Integrator complex subunit 5, N-terminal
Genes: INTS5

## Protein kinase C, epsilon
Genes: PRKCE

## PR-domain zinc finger protein PRDM12
Genes: PRDM12

## Constitutive coactivator of PPAR-gamma-like protein 2
Genes: FAM120C

## Jagged/Serrate protein
Genes: JAG1, JAG2

## Focal adhesion kinase, targeting (FAT) domain
Genes: PTK2, PTK2B

## Epidermal growth factor receptor ligand
Genes: AREG, BTC, EPGN, EREG, HBEGF, TGFA

## Smr protein/MutS2 C-terminal
Genes: N4BP2

## Glycine receptor alpha
Genes: GLRA1, GLRA2, GLRA3, GLRA4

## Adenosine/AMP deaminase active site
Genes: ADA, AMPD1, AMPD2, AMPD3

## Natriuretic peptide, atrial type
Genes: NPPA

## Hexokinase, N-terminal
Genes: GCK, HK1, HK2, HK3, HKDC1

## Synthesis of cytochrome c oxidase, Sco1/Sco2
Genes: SCO1, SCO2

## Electron transfer flavoprotein, beta-subunit, conserved site
Genes: ETFB

## Resistance to inhibitors of cholinesterase protein 3
Genes: RIC3


Collection: InterPro Predicted Protein Domain Annotations
